AQP12B (Homo sapiens): relations recorded in curated interaction databases

AQP12B interacts with AGPAT4 (IntAct/BioGRID) [PMID 32296183]; APBB2 (BioGRID) [PMID 33961781]; CBFB (BioGRID) [PMID 33961781]; CIAO1 (BioGRID) [PMID 33961781]; CIB1 (BioGRID) [PMID 33961781]; CLPB (BioGRID) [PMID 33961781]; CTPS2 (BioGRID) [PMID 33961781]; DCTN3 (BioGRID) [PMID 33961781]; DSCC1 (BioGRID) [PMID 33961781]; ECPAS (BioGRID) [PMID 33961781]; EDC3 (BioGRID) [PMID 33961781]; EHD1 (BioGRID) [PMID 33961781]; FECH (BioGRID) [PMID 33961781]; FLG (BioGRID) [PMID 33961781]; HK1 (BioGRID) [PMID 33961781]; HSPA9 (BioGRID) [PMID 33961781]; JUP (BioGRID) [PMID 33961781]; LNPEP (BioGRID) [PMID 33961781]; OCIAD1 (BioGRID) [PMID 33961781]; PCCA (BioGRID) [PMID 33961781]; PCCB (BioGRID) [PMID 33961781]; PCYOX1 (BioGRID) [PMID 33961781]; PEX5 (BioGRID) [PMID 33961781]; POF1B (BioGRID) [PMID 33961781]; PRPS1 (BioGRID) [PMID 33961781].
AQP12B interacts with RABL3 (BioGRID) [PMID 33961781]; RMDN3 (BioGRID) [PMID 33961781]; RNF214 (BioGRID) [PMID 33961781]; SEMG1 (BioGRID) [PMID 33961781]; SEMG2 (BioGRID) [PMID 33961781]; SERPINB2 (BioGRID) [PMID 33961781]; SPG7 (BioGRID) [PMID 33961781]; STRIT1 (IntAct) [PMID 32296183]; THTPA (BioGRID) [PMID 33961781]; TIPRL (BioGRID) [PMID 33961781]; TMEM263 (BioGRID) [PMID 33961781]; TMEM97 (IntAct/BioGRID) [PMID 32296183]; TRARG1 (BioGRID) [PMID 32296183]; TUSC2 (BioGRID) [PMID 33961781].